Set: negative regulation of interleukin-2 production
Species: Homo sapiens
Database: Harmonizome dataset GO Biological Process Annotations
Description: Any process that stops, prevents, or reduces the frequency, rate, or extent of interleukin-2 production. (Gene Ontology, GO_0032703)
Link: http://amigo.geneontology.org/amigo/term/GO:0032703
Set type: biological process
Association: gene-biological process associations from curated gene annotations
Measurement: association by literature curation

Genes (15):
TRIM27 PRNP XCL1 IL20RB VSIG4 NOD2 HDAC7 KAT5 SFTPD LAG3 GATA3 FOXP3 CD276 TNFAIP3 CD34
